# MYB107 (AT3G02940) (part 3 of 3)

Organism: Arabidopsis thaliana
Source: AGRIS AtRegNet

DAP-seq targets, PMID 27203113, continued:
GPT2, DJ1C, AT5G39430, AT1G24140, AGD6, APK, AT3G55700, AT5G31092, AT5G40570, BEH2, AT2G19750, AT5G39380, AT5G65205, HFR1, AT3G32980, MIR2111a, AT3G06880, IPT6, AT5G10745, AT1G35146, AT4G11970, AT5G20885, NRPA2, AT4G36560, SAY1,
CINV2, AT5G38350, AT5G07475, MYB88, AT1G48330, NAC057, ROP2, AT1G03390, CCD1, AT1G34350, FAR8, AT2G26750, AT5G28410, ORP1C, AT1G18900, AT1G11440, RAP2.4, SETH5, AT5G42700, MIR395f, AT4G04750, TAF12, AT5G46220, AT5G38230, AT5G34602,
AT1G67360, AT5G58120, AT2G29600, AT2G17600, AT2G12475, SRO3, AT3G14580, AT2G40925, ETG1, FUT4, AT5G48700, AT3G13010, AT2G39020, AT5G42060, BZIP25, AT4G09810, GID1C, AT4G04407, DRB2, ACHT5, AT2G33360, AT4G11175, CH1, UGT88A1, AT4G35680,
HYD1, AT1G55750, SRF3, FBA8, AT3G48460, WRKY24, AT4G22320, AT2G32179, ARR4, ER-ANT1, IQD23, AT1G45120, AT1G19715, TSBtype2, AT1G01080, AT1G02070, AT2G44800, FUS12, HS1, AT1G49490, WAKL1, BGLU41, TRM4, AT1G23700, AT4G23340,
AT2G40280, AT1G12380, HSP17.4, AT5G26960, SPL7, AT1G52565, UGT84A4, AT4G03470, AT1G75160, AT5G14880, AT3G50651, ENODL18, CDC48C, AT3G44810, AT3G15120, AT5G27650, AT4G25410, AT1G70740, SNX1, SPP1, AT1G62420, IPT5, AT1G63100, AT1G51790, AT2G28960,
NF-YC7, PUB13, AT1G58420, AT1G10790, AT3G59080, AT5G23710, AT1G34580, AT5G17600, AT4G20970, AT5G50860, AT1G49700, AT3G44000, AT1G05450, AP4.3A, AT1G34400, AT5G40000, AT1G27590, AT4G35220, AT2G30480, AT5G56830, AT3G42545, AT2G44660, MES6, AT5G27020, AT3G43670,
AT1G19485, HMT-1, AT5G20500, AT1G74410, AT3G53050, AT1G75670, MCM3, AT5G19485, AT3G46170, AT5G08680, AT2G07811, ANAC026, CSLB06, AT3G56250, AT3G53600, ESB1, AT1G21560, PA2, AT1G02420, AT2G21430, AT5G67430, AT3G29150, AT1G21810, AIG2, AT1G75388,
AT1G77090, PSBQ-2, AT5G56770, BGAL7, DOF2.4, AT3G24450, AT4G36648, KCS20, AT2G16930, KCO2, UMAMIT45, HA8, PD1, AT2G25530, AT3G60910, PRS, CAMS1, AT4G08091, PBP1, AT1G11608, AT2G29210, AT1G61920, HSD6, AIR3, AT2G44020,
AT4G33540, AT1G28135, AT1G21420, AT3G01820, AT5G24610, AT5G02890, AT3G27630, RBP47C', ABCG20, NAC096, AT1G15730, LDL3, AT1G02470, AT3G62270, AT1G57720, AT1G59970, AT1G30730, AT2G29360, SUC2, AT5G35930, AT3G24030, AT3G07460, AT5G63250, MYB107, AT2G32645,
AT1G26218, AT1G75800, AT3G19480, AT1G01980, AT5G28910, AT5G25580, AT1G36225, WRKY56, AT1G34480, PUB12, AT3G11490, RABA3, AT1G60783, FAR1, AT5G03750, AT3G59310, CINV1, AT4G19045, DIR5, AT1G67820, MYB67, AT1G02110, ADF4, AT3G48760, AT1G11480,
AT2G35140, AT3G24750, AT3G50350, AT5G20670, AT5G35730, AT5G57710, AT4G23590, IQD19, AT1G13130, AT3G03620, TCP20, MIR408, AT1G62870, ACA2, AT3G33055, AT1G33950, OPR2, AT2G02830, AT4G22030, AT3G14510, UBP9, AT1G28007, AT1G24010, CFIM-25, AT5G62950,
AT4G01400, PKp3, LysoPL2, AT5G41612, AT5G56975, NAS4, AT3G57450, PUB9, AT2G33220, KDR, AT3G03590, DEAR2, AT5G35910, ACO2, NAT7, NAC046, AT4G36150, NUDX13, BZIP17, AT5G55620, AT2G21120, AT4G08032, AT5G17100, AT3G02315, AT1G79710,
AT5G01110, AT1G37057, AT4G15120, PRR5, AT2G46420, PAS1, AT3G23390, CNX2, FLS6, AT1G04700, AT4G13760, NUDT4, CPFTSY, AT1G31490, AT2G23900, AT3G55646, AT2G37980, AT1G77460, AT1G06480, GAI, AT1G75810, ASD1, UGD3, AT3G44850, AT4G08262,
ANNAT4, AT5G53990, PCK2, GCS1, AT4G26030, AT2G20921, AT2G35910, AT5G25820, AT1G72460, AT4G17780, AT3G33494, AT3G50685, PP2-B15, AT5G42620, AT3G07700, AT3G55180, AT3G26340, ATMDAR2, AT2G30680, SOS2, MYB62, AT1G05040, SAUR9, AT2G43140, LAC1,
AT3G20898, AT2G05420, AT5G24320, AT1G26160, ACS7, SDH1-2, AT5G65166, AT4G01460, AT3G22968, AT3G10590, LOX5, AT4G21630, AT1G18310, SKP1, NTRB, AT1G76370, AT5G55855, AT5G58300, QWRF8, AT5G42310, SMC3, AT1G55360, AT1G28400, FAH2, NRPE5,
AT4G15080, KNAT7, AT5G01890, LTA2, MBP1, PnsB3, PGP1, AT4G33565, AT3G06070, AT2G20760, SHA1, AT5G49680, RBOH F, KNAT2, iqd2, AT2G22420, AT3G04010, AT3G57958, AT5G24620, AT1G30820, LST8-2, AT4G34220, AT5G22340, AT2G34185, AT1G04171,
CYP735A2, AT4G15060, AT1G07280, AT4G13572, SAC8, AT3G54290, AT1G11370, TRN2, AT4G33080, AT5G55320, ARAC5, AT5G41992, G2484-1, VAP27-2, LSMT-L, RAP2.10, AT3G54390, AT3G49720, AT1G23230, AT5G15740, AT1G11280, LAZ5, AT5G42092, FADA, AT5G27490,
AT5G48530, AT5G19095, KCS2, COL5, AT2G42970, SDG2, WNK7, AT1G19230, AT3G08530, CYP83B1, ACLA-1, AT5G63080, CYCB1;1, AT1G15120, AT5G07820, AT5G14360, AT2G22530, KUP3, AT2G24060, AT1G60060, AT5G28464, D6PKL2, AT2G38800, GATL2, MIOX4,
AT3G52302, AT5G49760, CSLC6, AT3G02242, AT4G19920, AT3G49650, MYB31, PIF4, F8H, ZCF125, AT4G13490, AT4G08210, AT1G48860, AT4G13455, MSRB2, AT2G20597, ELI3-1, SK16, AT1G53370, ALDH3H1, AT2G37030, AT5G55600, ACX5, AGL36, AT2G18940,
RER1, RAD23B, AT5G56040, AT3G15940, IMPL2, SAD2, AT5G07400, XTH30, FP3, AT5G54585, AT5G23760, EOL2, AT3G56930, GSTF4, TIFY7, AT5G49110, AT5G45670, AT2G43320, AT5G09770, AT4G11642, AT1G44080, AT3G43126, AGC1.5, AT3G15830, AT1G12330,
AT3G43142, AT1G28710, AT2G32885, AT1G15290, AT2G44230, WTF9, GLL22, AT5G45116, AT2G32110, AT3G27520, LCBK2, AT1G36500, TDT, ERA1, AT1G73480, MOT1, CYP71A23, AT3G26747, AT1G21000, KEG, TPR16, AT5G28463, TROL, SAM1, AT2G47970,
HDG3, TRP1, IAGLU, AT4G31360, AT3G29170, AT3G17265, bZIP2, NAC090, BES1, CXE13, AT1G06470, CEP3, ATM, HON4, AT1G68490, SUVH6, AT3G49490, AT1G77855, APS1, AT4G08071, AT1G54775, UBP5, AT4G13215, AT5G44910, AT2G17680,
AXS1, TIP3;1, AT4G35980, POLGAMMA2, AT1G53645, AT2G35380, TKI1, AT1G35270, AT4G33160, AT4G28080, AT5G19570, RPSAb, AHL1, AT1G31935, AT2G44760, CEL2, G18F, ATCHX8, AT3G60590, LRL1, RING, AT4G32910, TBL37, AT5G27930, CYP82C3,
LAG1, AT5G10190, AT2G42940, AT3G58630, REV3, CYP71B37, SBT5.4, EIF2, RTV1, scpl29, IRX1, FH4, PAF1, CRK3, AT3G56275, CP12-3, EXO70A1, AT3G51710, AT2G23321, RBL, AT5G27902, emb1273, AT2G33850, SSL3, AT3G59300,
ABCB9, ALIS1, AT1G12020, AT5G22080, MYB66, NRPE7, AT1G62410, CXE17, AT3G30838, AT5G61890, AT2G18917, MEE57, AT4G25890, AT2G11820, GSTU8, AT3G30380, MTR4, AT3G05460, AT2G32235, AT1G54410, ECIP1, UGT78D3, AT3G02610, ARAD2, AT3G13610,
AT4G29260, AT5G37476, AT2G43110, AT3G60110, AT3G07090, AT5G27290, DMR6, ARF4, AT1G34750, CYP96A4, AT4G39270, AT5G37740, AT4G17480, AT5G27370, AT2G17240, ORC4, AT3G45210, AT5G51780, PRA1.G2, AT3G55840, AT2G03821, AT5G23390, RR1, AT1G75370, AT5G27505,
AT2G04060, AT2G01010, ATG2, PIP2B, AT3G25790, AT3G05675, AT5G62770, AT5G38650, AT1G71360, FTM1, AT4G27870, AT1G76250, FMO GS-OX1, ABCG42, AT5G25360, AT2G05020, ATN1, AT3G15710, AT2G42990, AT2G20100, AT2G34930, AT1G43680, MAC3B, AT1G14010, DYT1,
TIM17-3, AT2G01600, LTL1, AT5G10278, AT1G28680, AT2G18480, AT3G50376, EXL3, AT1G21695, AT3G27450, HKL3, PK1B, AT4G28070, AT4G08310, FRA1, AT2G06296, PHT1;4, AT3G60450, AMY2, FAR7, AT5G51080, EDA4, AT4G13840, ABCB17, AT3G17090,
AT3G62360, AT4G26375, AT2G30350, AT2G29780, DPL1, AT1G76610, PMDH1, PP2-B14, NRPB6B, GPAT4, AT1G43835, CPN60B, AT1G78550, AT5G41690, AT1G72270, emb1688, AT4G22470, AT4G09012, AT1G24320, AT3G46680, SURF1, AT5G54520, AT1G70780, PAB1, AT3G46570,
AT2G29430, GLDH, RGLG1, ZCW7, SPHK2, AT1G47980, TSC10A, CKX7, AT5G37340, AT3G51540, AT5G49840, CRTISO, AT5G47250, AT1G72230, PRR1, AT1G47370, LPLAT1, AT1G68810, AT1G68470, AT3G29630, AT3G12143, AT1G72580, ABCG34, emb2458, TYRDC,
AT5G14730, AT3G11395, AT1G58170, WRKY11, AT5G44170, AT3G04780, AT3G47050, AT3G15200, NF-YB5, AT1G23500, AT3G42090, AT3G05320, HDS, SMO2-1, OPS, MIR776, PTP1, AT3G04220, AT5G13200, AT5G16590, IQD24, AT2G38600, AT4G12290, PAP14, RLP45,
AT3G09630, NAC094, RALFL8, AT5G48710, AT3G44370, AT5G39120, NRPB6A, AT2G02060, AT5G51795, AAS, AT2G40270, AT3G52830, AT2G45300, AT3G01920, AT3G12970, bHLH38, GUN1, RR22, AT5G34828, OCT2, AT1G12244, AT3G14100, AT5G40880, ORTHL, WRKY55,
NDL2, AT2G07190, AT3G58330, BGAL3, AT5G43150, AT4G09150, AT1G26270, AT3G17500, STE14A, SIC, AT5G55893, GPX4, AT1G22067, XIF, XIJ, DRM2, COR314-TM2, GGH3, OFP2, AT4G34450, DOR, AT4G26540, AT3G23880, AT5G10020, MYB81,
CBL8, AT1G66650, AT3G33103, GulLO5, HIPP27, AT1G68630, AT5G36260, TIC, AT3G43573, AT4G07780, B ALPHA, AT2G44581, MYB49, AT3G14740, AT5G57840, AT3G52410, AT4G02140, NAC099, GTR2, CP1, CAT2, AT3G16310, AT5G01734, AT5G49170, ABCG32,
AT3G49162, FAD2, AT1G20990, AGL20, AT2G28330, AT3G21480, AT4G28260, AT1G42320, HAT14, PUR ALPHA-1, RBL4, AT3G51180, SUB1, AT1G13230, AT4G22790, PEN1, AT3G24490, AT1G36070, AT5G23820, AT2G04495, LHW, AT1G73390, AT2G28460, NF-YA2, AT2G14255,
AT4G15140, AT1G72430, ADF1, ZIP2, AT4G31320, AT1G56210, AT2G28625, DEG13, PBA1, AT1G47655, AT5G46900, ACS8, AT2G44710, PUB49, AT3G55020, GRF4, MAP70-5, GASA4, BUB3.1, sks8, PAO4, AT3G17830, TOC33, AT1G04480, AT1G11655,
AT3G62820, PSD3, AT2G29710, AT3G03940, AT3G52072, AT3G30335, AT5G43530, AT1G76440, RUG1, AT1G46840, AT5G16240, TBL30, AT3G63445, AT1G47900, AT4G08872, AT4G32330, AT1G56320, AT1G66045, MUG8, TRFL5, AT3G50751, AT2G22426, AT5G66600, AT4G19370, AT3G11320,
AT2G20400, AT1G09740, UTr7, LSM1B, AT2G31620, LAC11, AT5G41940, AT1G07650, MYB80, AT2G13851, AT3G57580, AT1G31940, PUP14, AT1G01890, AT4G18650, AT4G01490, AT3G18950, GOX3, AT1G57610, AT5G64970, AT1G01570, DOX1, AT2G17880, AT4G14420, AT2G28370,
AAP4, MIR858a, AT2G01780, AT1G73940, AT4G32640, AT3G21790, ATK2, BAG4, AT1G19560, MIR418, AT4G37100, MEE3, AT4G08740, AT5G45220, GPX6, AT5G45428, AT1G69190, AT1G78110, AT5G22390, AT3G01760, GATA1, BOB1, AT3G44150, AT5G40030, AT1G42470,
PLT2, LAC3, AT5G52145, AT5G38220, AT4G24610, AT1G67623, AT4G02120, ML1, AT5G40460, AT2G44130, AT5G05040, MOR1, AT2G41820, AT2G26090, AT1G69790, AT2G30933, AT1G35330, AT3G03610, AT1G14160, YSL2, AT1G11090, RIN4, LAF1, CYP79F1, APY1,
TPR12, KCS16, MSRB6, ST2A, sks16, GH9B7, AT3G61185, AT3G42550, ATHB13, VIN3, LBD20, AT5G26600, CPL2, AT1G27900, AT2G10530, AT4G35750, AT4G10820, AT3G08960, AT5G29015, SSP4, MYB4, HMGB6, AT3G07340, AT4G19130, AT1G66460,
AT4G33700, AT4G01280, AT1G20816, AT3G17580, AT4G12090, AT2G19130, AT1G09320, ZIF1, NUDT11, PANK2, RBK1, AT5G19840, AT1G66890, AT5G25950, AT2G24700, ARF10, UXS1, LpxK, XPB1, AT2G30940, NIG1, GRF2, AT3G10915, AT4G02655, IQD18,
AT1G09880, AT5G59230, AT2G19385, AT1G08910, NIP7;1, AT2G01990, GIL1, RABH1d, AT2G07240, AT3G24360, WRKY64, AT5G13980, AT3G22240, AT3G45700, AT5G01280, AT3G33530, AT2G32350, AT5G41390, AT2G42760, AT3G18230, AT5G58090, AT1G19470, ARI8, TOC75-I, CWLP,
VEL2, TMN7, AT4G33060, PIF3, RHC2A, CYP86A2, ACDO1, AT3G56870, MRN1, AT4G34170, AT2G36290, AT3G22080, AT5G50070, AT2G24280, AT5G35110, TIP2, AT2G05590, PDE345, AT4G28930, AT1G20310, AT2G44925, CYCB1;4, MIR779, AT3G54240, AT3G07180,
AT1G72240, AT3G45770, AT4G14350, AT3G01380, AT1G12050, NSL1, AT3G11325, AT2G42310, HSP23.6-MITO, MYB12, ILL2, AT5G65580, AT1G80133, AT4G35165, AT5G37690, AT2G43180, AT5G14230, LTP3, AT5G26720, AT3G51057, AT1G10350, AVA-P4, CB5-C, HKL1, AT1G63860,
AT5G05350, AT1G23250, RGP2, AT5G66960, AT3G12840, AT5G44400, MYB111, AT1G07040, AT4G26790, AT1G24510, AT3G43575, AT5G47050, AT1G21738, NTT1, AT3G27570, AT3G49305, AT1G55200, PAP16, AT1G75190, EXPA4, AT3G59850, AT3G01810, AT1G25460, AT1G33340, ARLA1C,
AT5G58830, AT1G69150, AT4G26060, AT1G57660, TH8, AT2G46735, QSOX2, AT5G37610, AT1G09110, AT5G48340, AT5G38830, NRT1.7, AT1G16290, AT5G43211, MRLK, AT3G53100, PAP29, AT1G26640, AT1G78230, AT1G72950, WRKY60, AT5G32450, AT5G58150, AT3G08630, AT3G11960,
AT2G42860, AT1G05990, UND, AT1G17430, AT1G48360, PEN2, AT1G33710, AGB1, RKL1, PAP24, AT1G51160, AT1G64890, PAL2, AT4G04150, AT4G16267, ATL4H, SULTR3;2, AT3G50800, AT4G25672, AT1G22230, NRB4, AT2G23700, AT3G28040, AT4G08110, AT5G49750,
AT5G26710, AT1G73850, AT1G68930, AAT1, AT4G26580, ECT11, AT1G63080, AT3G15300, AT4G22090, AT5G03110, Hsp81.4, ABCB5, MAP70-3, LAP5, AT5G61445, MEE47, AT4G15810, AT5G67200, AT4G16660, MIR169b, SGR2, AT2G22520, GA2OX4, CSLA02, GH9B16,
SLAH1, AT3G31960, AT3G20430, HUB1, SPDS1, AT3G44610, AT1G55980, ESE3, AT4G22870, AT5G03545, AT5G28960, AT5G63180, AGO5, AT5G16550, AT5G18661, AT3G46610, AT1G05790, TET3, CSA1, AT5G15175, RD20, AT1G12100, AT3G21215, AT1G06070, GDU3,
GATA3, AT4G27300, CYP77B1, AT5G11225, AT5G47130, AT5G11640, MAPR3, AT1G62981, AT3G22620, AT1G35535, AT1G09060, STO, RWA1, RGF8, PUM11, AT4G34600, AT3G52550, AT5G60190, CHR17, AT3G22160, AT3G21210, 4CL8, AT5G38890, PBRP, AT3G49950,
AT1G43020, DEG1, AT1G54610, AT3G43430, AT5G35205, AT1G53780, AT4G32140, ATG18C, NFD4, AT2G23720, MUB4, AT5G21970, LBD13, AT1G77660, AT5G35738, AT1G29700, EME1B, AT3G59230, AT4G02660, GATL10, AT4G32620, AT5G24260, PIS1, QRT2, KAK,
AT2G47640, AT2G25270, MBP2, PXN, AT4G30450, AT3G07720, AT5G23665, SP1L3, RALFL24, MAPKKK18, CAD6, AT1G12590, BIO1, AT2G43160, CYP71A27, AT4G23885, AT1G62350, AT1G68650, AT1G30350, MIR166e, PPI1, CER2, AT1G33510, AT4G36515, AT3G42950,
CYP705A6, PHT4;2, AT4G09462, AT2G24370, AT3G23260, CUL2, AT5G57790, AT1G17620, AT3G01430, AT4G08510, PPDK, YUC11, PE11, AT2G10600, AT4G37409, AT1G12000, AT5G43175, SERK4, TOPP6, SRC2, AT1G50970, AGL16, AT3G02670, RD22, AT3G30300,
FDM5, AT1G65280, AT1G19190, AT4G24810, AT4G17440, AT1G63480, AT2G27360, cPT5, TPPJ, AT3G02200, AT2G37440, IKU1, QKY, THE1, GG1, DWF4, AT5G37710, AT3G28620, AT1G58230, AT5G41400, AT3G57170, TGA6, MAD1, GSK1, ICME-LIKE1,
CYP705A22, ABCG28, AT2G13705, AT2G04930, MPK9, CHR34, AT2G18560, TPS4, AT5G37790, AT2G42550, AT3G17490, HESO1, AT1G60480, AT3G50320, AK-LYS1, AT3G43820, WAV2, AT2G14220, AT5G48650, bZIP58, MED22B, TPPG, NF-YC8, AT2G19610, CAC3,
DFL2, emb2738, AT1G06890, BRI1, TOP1ALPHA, AT4G10030, AT5G63460, HMGA, HB-8, AT4G31170, LARP6a, AT5G29635, WIT2, AT1G68860, GR1, AT2G44940, AT3G30834, AT4G10430, AT3G56890, AT1G52780, PAN, AT5G10420, AT5G57120, AT5G35230, AT3G09320,
RLP11, EXO70D1, AT2G16510, NRPB10, GER1, AT1G51750, AT2G35170, AT1G54310, AT3G06200, AT4G39952, CYP704B1, PyrD, AT3G62650, AT2G43390, AT1G52820, SUC1, AT2G07030, AT5G49350, AT1G78400, GRV2, AT1G06340, PRAF1, AT5G35470, AOP3, AT5G45880,
AT3G09375, AT1G11070, GDI1, SDT, DGL1, AT4G24480, AT1G53345, HDA15, AT1G02590, AT5G38314, WRKY72, RPN1A, AT5G53930, AT5G15640, AT4G31240, COL4, AT1G13635, AT1G35333, GA2, AT1G68568, ML4, ABCG33, AT4G18596, AT2G16860, AT1G31983,
AT1G71691, CPK15, AAP7, AT3G14260, AT3G61898, SNAP33, SHS1, GRF3, AT4G29020, AT4G11800, UBQ3, AT3G43095, AT4G01335, MIR171b, NAC016, AT4G12870, AT1G79950, YUC8, PHT4;6, AT3G45740, PYK10, AT5G54067, AT1G14330, HY5, AT3G43520,
RLK902, BRG3, AT1G56420, ULT2, LOG3, AT4G20760, CNBT1, RUS1, RLP15, AT3G07210, LCD, AT3G12545, AT1G36078, GulLO6, AT1G35612, AT3G42445, AT4G01210, AAE3, RAD54, CYP702A6, AT1G50050, UTR5, PROPEP3, CAD9, AT1G01230,
AT5G18740, LZF1, AT3G44755, AT3G04210, NPSN12, ATHXK4, ENO1, ADA2A, AT2G13660, AT2G04220, TOR, RA-5, AT5G45920, SNG1, FRUCT5, AT4G04601, NDC1, AT1G31130, AT5G64090, HTB2, AT1G74130, AT4G35837, ARV1, AT5G02930, ABCC11,
AT1G71070, AT5G55750, AT1G38140, HAF2, AT1G15770, AT5G06550, AT2G38970, TSF, AT2G04410, WOX2, AT4G18250, AT3G48020, ERL2, PMH1, GPAT1, AT3G11780, AT5G61510, ALDH12A1, AT2G05110, AT5G15200, AT2G29800, AT1G11210, AT5G38100, AT5G11460, WRKY66,
LAC17, UCL1, AT5G35111, AT5G18500, AT3G15534, AT4G32272, AT3G47130, IQD29, ADT4, MLO11, AT3G46540, AT2G02795, AT3G16940, AT1G22410, MAKR3, AT1G56385, AT2G28080, SULTR3;1, AT4G07583, AT2G45126, AT3G47590, CKA1, AT1G68440, UBP1A, AT1G70420,
NOI, AT1G32690, NEK6, AT1G75420, AT5G65240, AT2G14290, AT5G13900, CRF2, AT2G40116, AT3G28720, OFP15, AT2G24030, AT4G21902, AT3G22210, AT4G09690, SUP, CASP5, APK4, AT3G28790, AT5G57200, AT5G10210, AT2G31425, AT2G43300, AT3G30214, AT1G61150,
AT1G75760, Y14, AT3G17070, BGLU47, AT5G47610, AT5G61620, AT5G43695, LACS3, AT1G74460, AT5G45290, AT1G26773, AT3G49930, AT1G14630, AT3G52230, TRFL1, KP1, AT5G59900, BT2, AT2G15880, AT1G34545, AT1G10040, AT2G14860, GRP2B, AT4G34880, AT5G67050,
HMGB5, AT3G02160, CAK4, AT1G58235, ERD2B, AT3G28590, UGT71C4, AT4G36210, AT1G35370, AT3G22600, AT4G05018, AT2G31210, AT3G07010, AT4G18570, AT1G44120, PSK5, AT4G18670, EMB1586, AT3G41768, AT2G32275, AT1G56690, EMB1006, AT5G61865, AT1G31730, BAM3,
5PTASE11, AT2G34200, AT5G67455, AT4G23720, TRS120, AT1G77122, AT4G31270, AT5G48830, ELI3-2, PRA1.B2, AT5G23155, AT1G09440, AT5G43310, AT2G16230, ANT1, ACBP6, AT3G29255, THA1, AT4G20350, RTFL8, RVE8, NiaP, AT5G59490, AT3G53950, AT1G73600,
MIR866, E2F1, AT3G56750, TSD2, AT2G11168, AT5G65920, AT3G43490, STK, AT4G36130, AT5G56350, AT5G61190, DCP1, AT4G32160, MEKK1, PAO5, AT1G28080, SKOR, AT4G37380, LBD1, AT1G22290, NF-YB10, AT4G11020, RAC10, AT4G10790, AT1G19370,
AT4G38215, KAT1, RABA1f, AT5G22200, AT2G13125, RCI3, AT2G30850, AT4G37900, AT5G62140, AT5G19090, ATOBGM, AT4G28450, MT1C, AT4G15660, AT1G48570, AGO1, HSK, TERT, AT4G26480, RUS6, AT1G31440, AT5G33432, AT1G54050, AT3G11450, AT4G30470,
PUB25, AT3G01980, AT3G30841, TCP3, AT3G53680, AT4G38100, AT3G49790, AAE16, AT3G12040, CAM9, ACS2, AGP31, AT1G69760, AT3G43240, HVA22B, BSH, AT3G27360, UGT73B4, AT1G67670, CYP78A8, AT5G58000, AT4G11190, GH9B13, AT2G10253, AT5G35570,
TRX5, AT5G51380, AT5G38380, XTH24, MAM1, AT4G22580, AT4G40050, AT2G01510, AT3G27325, LHCB2.1, AT1G76270, AT2G15510, AT4G33740, MTO1, AT1G08760, AT5G57370, AT5G58790, AT1G45231, AT3G06610, AT1G02380, DEG14, EIP9, AT4G07460, WES1, AT4G32120,
AT2G29000, RGS1, AT5G06540, HHP1, AT3G42052, VHA-A1, AT5G14940, UXS4, AT1G79170, ROC5, MYB39, AT3G01350, AT5G48657, AT1G23052, AT1G72141, UGT74F1, AT3G44830, AT5G32436, ABCG12, RALF1, AT5G57950, AT1G09170, AT5G23380, AT4G28350, KCS8,
AT5G24350, SEOR1, LFR, AT3G44450, RPS11-BETA, AT1G74458, CNGC16, AT3G14200, AT4G09120, PIRL1, UMAMIT40, AT2G32870, emb1211, ABCG31, LOG6, AT5G25050, AT1G75230, AT2G05970, AT5G10960, AT1G75590, AT4G30310, AT5G28560, LHCB4.2, AT1G61890, AT3G29032,
AT1G35890, AT5G47818, AT4G14480, emb2734, AT4G02010, AT2G24650, AT4G05030, AGP26, AT2G11830, AT1G08610, MYB96, AT4G14260, AT2G17940, AT2G04035, AGP16, MIRO1, AT5G59050, NF-YA6, AT5G26840, AT4G40045, AT1G04660, RABA2c, AT3G02460, AT1G25422, AT5G23180,
DIN11, IMPA-2, AT4G11380, AT3G30280, CSY5, NRT2.3, CYSC1, AT1G17960, SOS3, AT2G44600, CSTF77, AT5G18230, AT5G64270, AT2G18600, AT1G19840, AT3G58950, AT2G13363, AT1G55210, AFB5, PDH-E1 ALPHA, VPS37-1, AT1G48430, AT4G11270, DCL4, AT1G72855,
OASA1, DPBF2, POK, AT5G39230, AT1G18290, MYB73, MSR1, AT4G01515, AT2G03460, ACR6, EXPA6, AT2G36160, CUE1, CYP705A1, AT2G32600, AT5G17460, PKS4, TRN1, PPOX, CPK18, AT4G39830, AT1G14590, AT4G12210, AT3G44230, AT3G60560,
AT1G76800, FER, AT2G43340, AT5G67620, AT1G61240, CID9, AT1G26740, PLDBETA1, AT4G14368, PIN3, PFT1, CYP716A1, LPP3, AT1G73980, AT1G48610, RAD52-2, AT2G35585, EXP26, ATS3, AT2G44735, AT1G56520, NAP1;4, AT5G29056, AT2G27940, AT3G10575,
AT5G60750, AT2G28315, AT1G67635, AT3G26510, AT5G28919, scpl25, DEG5, AT3G22970, NF-YA3, AT1G33813, LRR XI-23, AT5G01849, HTA13, AT3G06750, AT3G27210, AT3G32036, AT1G26200, CSLA07, AT4G26365, AT3G61825, AT4G08028, DGL, HOS10, BIN4, CBL3,
AT3G10540, AT3G42436, AT4G18690, RLP4, AT2G38240, AT4G25320, AT1G63660, AT5G56190, AT1G05835, SNF7.2, AT3G12965, AT1G55700, GGP3, AT3G55790, HA2, HEXO3, SHV3, AT2G25650, AT4G07945, AT1G79970, ftsh7, AT1G52430, AT1G70380, AT1G55270, AT2G34590,
AT2G27610, AT1G06590, AT2G13116, HIS1-3, AT1G27850, AT3G18410, AT5G65600, J8, AT1G43610, AT5G60710, AT5G66010, HAI2, AT5G15120, CSD1, HCT, AT2G13623, AT1G04810, TET14, UXS6, AT3G27500, ELF7, AT2G29820, AT3G49000, PAP1, AT4G33070,
AT1G20910, DPB, TSB1, AT3G23860, AT5G19050, AT4G33230, AT1G31900, AT5G62998, AT3G10195, AT2G05803, AT2G23755, AT2G25482, MIR172b, AT3G55470, AT3G48550, AT1G55260, AT3G60780, AT3G16710, RUP2, AT3G01300, HSFA6B, WRKY23, HB26, AT1G63720, AT3G50170,
GSA1, AT5G15880, SK32, AT5G06750, AT1G32740, CRK36, AT1G13470, KAT5, AT2G33440, SRS, DIS2, FMO1, SAUR21, AT4G39930, NIP2;1, AT5G38020, EXPA8, AT3G04480, PGL34, UGT72E2, DHNAT1, AT5G47635, COL1, AT3G62580, AT1G67590,
PHT2;1, AT1G67640, AT1G60290, AGP23, AT1G08050, scpl5, RBOHD, FUT3, QWRF2, AT1G67700, PP2-A13, GALS2, AT2G36970, AT3G18350, TIFY10B, AT1G06550, AT5G39970, AT5G51105, RABG3B, AT1G24640, FLA14, AT3G07900, AT3G21470, AT4G16360, AT3G42910,
IRX6, AT3G19540, PSKR2, AT1G68300, LTP6, AT5G02640, MIR171c, RPL18AA, AT4G22505, GLYI4, AT3G19850, AT5G33415, AT1G27120, AT3G53940, AT3G24480, AT4G31140, AT1G62290, AT1G26921, AT1G59910, AT4G33890, LCR71, AT5G31807, AT1G03040, CBR, MYB3R-3,
CAB1, AT1G52490, AT3G10810, FRA3, ATCSLA09, AT5G46870, AT4G30750, MAA3, AT4G04925
